Organism: Bos taurus
Source: Gene Ontology annotations
Aspect: biological process
Evidence codes: IEA electronic annotation; ISS sequence or structural similarity

Genes annotated directly (2):
- USP37 (ubiquitin specific peptidase 37): involved in, ISS; IEA
- YOD1 (YOD1 deubiquitinase): involved in, ISS

Genes annotated directly: involved in, IEA (4):
TNFAIP3, OTUD6A, A0AAF6Z7L1, OTUD4

GO term: protein K11-linked deubiquitination
A protein deubiquitination process in which a K11-linked ubiquitin chain, i.e. a polymer of ubiquitin formed by linkages between lysine residues at position 11 of the ubiquitin monomers, is removed from a protein.
Identifier: GO:0035871
Synonyms: protein K11-linked deubiquitinylation; protein K11-linked deubiquitylation
Parent terms: is a protein deubiquitination
